Relations of Homo sapiens C17orf50 in curated interaction databases, through Pathway Commons

C17orf50 interacts with ANKS1A (BioGRID) [PMID 32296183]; CIB3 (IntAct/BioGRID) [PMID 32296183]; CTNNA3 (IntAct/BioGRID) [PMID 32296183]; KRT34 (IntAct/BioGRID) [PMID 32296183]; KRTAP10-1 (BioGRID) [PMID 32296183]; KRTAP10-5 (IntAct/BioGRID) [PMID 32296183]; KRTAP10-8 (IntAct/BioGRID) [PMID 32296183]; MGAT5B (BioGRID) [PMID 32296183]; PCSK5 (IntAct/BioGRID) [PMID 32296183]; VWC2L (IntAct/BioGRID) [PMID 32296183]; ZNF587 (IntAct/BioGRID) [PMID 32296183].